# methylenetetrahydrofolate reductase (NAD(P)H) activity (GO:0004489)

Organism: Homo sapiens
Source: miEAA, GO Annotations indirect mature

microRNAs (39):
hsa-miR-103a-3p, hsa-miR-125a-3p, hsa-miR-149-5p, hsa-miR-15a-5p, hsa-miR-15b-5p, hsa-miR-16-5p, hsa-miR-195-5p, hsa-miR-1972, hsa-miR-22-3p, hsa-miR-383-3p, hsa-miR-3934-5p, hsa-miR-3978, hsa-miR-423-3p, hsa-miR-424-5p, hsa-miR-4318, hsa-miR-4447, hsa-miR-4472, hsa-miR-4476, hsa-miR-4480, hsa-miR-4525, hsa-miR-4665-5p, hsa-miR-4723-5p, hsa-miR-497-5p, hsa-miR-5010-5p, hsa-miR-5698,
hsa-miR-625-5p, hsa-miR-6814-5p, hsa-miR-6838-5p, hsa-miR-6870-5p, hsa-miR-6876-5p, hsa-miR-6894-5p, hsa-miR-7111-5p, hsa-miR-7114-5p, hsa-miR-7154-3p, hsa-miR-764, hsa-miR-765, hsa-miR-766-5p, hsa-miR-7847-3p, hsa-miR-92a-2-5p
